Carbidopa
Homo sapiens, Harmonizome dataset HMDB Metabolites of Enzymes

The hydrate of 3-(3,4-dihydroxyphenyl)propanoic acid in which the hydrogens alpha- to the carboxyl group are substituted by hydrazinyl and methyl groups (S-configuration). Carbidopa is a dopa decarboxylase inhibitor, so prevents conversion of levodopa to dopamine. It has no antiparkinson activity by itself, but is used in the management of Parkinson's disease to reduce peripheral adverse effects of levodopa. (Chemical Entities of Biological Interest Ontology, CHEBI_3395)

Link: http://www.hmdb.ca/metabolites/HMDB14336
Set type: metabolite
Association: protein-metabolite associations by manual literature curation
Measurement: association by literature curation

Genes (1):
- DDC (dopa decarboxylase)
